Organism: Mus musculus
Source: Mouse Genome Informatics, Mammalian Phenotype annotations of single-gene genotypes

Genes whose perturbation gives this phenotype (1):
- Mab21l1 (mab-21-like 1): Mab21l1<em1Drf>/Mab21l1<em1Drf> PMID:36413568

Further genes annotated to more specific terms (262):
Asc1, Hps1, Col4a3, Dct, Apoca, Dsg1b, Trpm1, Elavl2, Timp3, Chic2, Rnps1, Tmem165, Ptgs2, Abi2, Cubn, Mitf, Med12l, Cd46, Nectin1, Ttc39c, Nos1, Catsperz, Tyrp1, Ndst1, Tmem98,
Glce, Alm, Map3k1, Tyr, Kcnv1, Lpcat1, Apoe, Pax2, Ptpn18, Apo, Slc44a1, Nectin3, Taco1, Awat2, Cd44, Trip13, Tgfa, Stk35, Sox2, Bmpr1b, Ccdc191, Cyp4v3, Hsd17b4, Ltbp2, Tex2,
Agap1, Emc8, Prss56, Sirt1, Tssk4, Plekha5, Maf, Gas1, Prdm4, Grm6, Ppargc1a, Abcc6, Ccdc28a, Limk2, C1qtnf5, Hsf4, Cited2, Sipa1l3, Trpm3, Dtnbp1, Ftx, Atf4, Ubl7, Cx3cr1, Wnt2b,
Lyst, Stra6, Zeb1, Cd59a, Cat3, Sars1, Podn, Abhd17b, Slc20a2, Dync1li1, Hps4, Jag1, Bmp4, Igsf9b, Prkcq, Tfap2b, Cap2, Epb41l1, Dilp3, Msx2, Itpr1, Sdc4, Ahsg, Aasdhppt, Duoxa2,
Kxd1, tmgc25, Pmel, Icam1, Zfp597, Foxe3, tmgc22, Serpinc1, Egln3, Lmx1b, Trpv4, Foxf2, Zfp329, Cle, Asc2, Chrna3, Kat14, Rab38, Kera, Jmjd1c, Fam163a, Hps5, Adam17, Ccl2, Loxl1,
Eps15l1, Efna5, Ey3, Eddm3b, Diaph3, Tfap2a, Aqp11, Otx1, Chd7, Ccr2, Plg, Chrm3, Acadsb, Ntrk1, Itfg2, Cyp1b1, Adamtsl4, Col18a1, Tim, Cat4, Ednrb, Frmd4b, Rps7, Sag, Rab18,
Mettl5, Foxc2, Tgfb2, Col4a1, Ncald, Nxn, Fshr, Idc, tmgc23, Ldlr, Esyt1, Iac, Tdrd7, Elovl5, Acc, Pxdn, Hs2st1, Pitx2, Pax6, Gt(ROSA)26Sor, Cm, Bcar3, Commd9, Nptn, Grip1,
Mp, Ints15, Gja8, Vps33a, Tspyl5, Gja1, Gli3, Cyb561, Pkig, Slc24a5, Cryge, Vav2, Pedm83, Pcs1, Pitx3, Apmap, tmgc29, Cpap, Pex6, Plat, Efemp1, Il10, Adamts10, Flna, Foxc1,
Amotl2, Kdm8, Ppp2r5c, Hps6, Ece1, Itgb2, Slc38a8, Fgf7, Abca4, tmgc24, Hps3, Frem2, Cd1, Bloc1s5, Tcra-J, Bloc1s4, Sema3e, Snip1, U2af1, Otx2, Ppfia3, Arih1, Vopp1, Myom2, Dilp4,
Glyr1, Rab10, Ppp1r13l, Masp1, Nrg1, Abhd11, Slc13a4, Slx4, Gpnmb, Sh3pxd2b, Vldlr, Nos2, Spns2, Lgr4, Dsht, Eccp, Cfh, Pdc, Ap1g1, rnv8, bdd, Ltbp3, Myo10, Tcm, Col2a1,
Plau, Usp50, Smoc1, Cd36, Gpr143, Sema3f, Rpe65, Phox2b, Alkbh1, Ube3b, Elmod1, Adam15

Phenotype: abnormal uvea morphology
any structural anomaly of the pigmented vascular coat of the eyeball, consisting of the iris, ciliary body, and choroid
Identifier: MP:0005197
Synonyms: abnormal tunica vasculosa of eyeball morphology
Parent terms: is a abnormal eye morphology
Child terms with annotated genes: abnormal optic choroid morphology (58); abnormal anterior uvea morphology (215); uveal coloboma (13)
